detection of mechanical stimulus involved in sensory perception
Mus musculus, Gene Ontology annotations

The series of events in which a mechanical stimulus is received and converted into a molecular signal as part of sensory perception.

Identifier: GO:0050974
Synonyms: sensory detection of mechanical stimulus; sensory detection of mechanical stimulus during sensory perception; sensory perception, sensory detection of mechanical stimulus; sensory perception, sensory transduction of mechanical stimulus; sensory transduction of mechanical stimulus; sensory transduction of mechanical stimulus during sensory perception
Parent terms: is a detection of stimulus involved in sensory perception; is a detection of mechanical stimulus; part of sensory perception of mechanical stimulus
Child terms with annotated genes: detection of mechanical stimulus involved in sensory perception of sound (22); detection of mechanical stimulus involved in sensory perception of pain (23); detection of mechanical stimulus involved in equilibrioception (2); detection of mechanical stimulus involved in sensory perception of touch (4)
Aspect: biological process
Evidence codes: IBA biological aspect of ancestor; IDA direct assay; IEA electronic annotation; IMP mutant phenotype; ISO sequence orthology

Genes annotated directly (10):
- Lhfpl5 (lipoma HMGIC fusion partner-like 5): involved in, IBA
- Scn11a (sodium channel, voltage-gated, type XI, alpha): involved in, IMP PMID:25101983; IEA
- Scn10a (sodium channel, voltage-gated, type X, alpha): involved in, IMP PMID:25101983; IEA
- Igf1 (insulin-like growth factor 1): involved in, ISO
- Asic2 (acid-sensing ion channel 2): acts upstream of or within, IMP PMID:11069180
- Trpa1 (transient receptor potential cation channel, subfamily A, member 1): involved in, IMP PMID:25101983
- Scn9a (sodium channel, voltage-gated, type IX, alpha): involved in, IMP PMID:25101983
- Piezo2 (piezo-type mechanosensitive ion channel component 2): involved in, IMP PMID:24717433; IDA PMID:41349545
- Asic3 (acid-sensing ion channel 3): acts upstream of or within, IMP PMID:11754838
- Serpine2 (serine (or cysteine) peptidase inhibitor, clade E, member 2): acts upstream of or within, IMP (occurs in barrel cortex) PMID:15509762

Further genes annotated to more specific terms (44):
Pjvk, Cxcr4, Kcnk4, Ntrk1, Pdzd7, Chrna9, Cacnb3, Kcna1, Il18, Tmem87a, Slc12a2, Tmc2, Whrn, Bace1, Adgrv1, Phf24, Chrna5, Htr7, Scn1a, Strc, Kcnq1, Mkks, Tmem120a, Kcnk2, Tlr4,
Pcdh15, Ptprq, Grm8, Hpn, Sox2, Itga2, Col11a1, Htr2a, Rest, Pawr, Cxcl12, Tnf, Fyn, Atp2b2, Kit, Chrna10, Myc, Tmc1, Grin2b
